Organism: Danio rerio
Source: ZFIN single-gene phenotypes, by affected structure or process
Aspect: zebrafish anatomy

Genes whose perturbation gives this phenotype (1):
- supt6h (SPT6 homolog, histone chaperone and transcription elongation factor): (aplastic) supt6h<sbu2/sbu2> ZDB-PUB-070629-6

Phenotype: somite 18
Undifferentiated mesodermal component of early trunk or tail segment 18 or metamere, derived from paraxial mesoderm; forms the myotome, sclerotome and perhaps dermatome.
Identifier: ZFA:0000853
Parent terms: is a somite
